Organism: Macaca mulatta
Source: Gene Ontology annotations
Aspect: biological process
Evidence codes: IEA electronic annotation

Genes annotated directly: involved in, IEA (21):
ADAM9, AHCYL1, ANXA11, CALM3, FGB, FGG, HOMER1, ITPKA, ITPR3, KCNMA1, PPP3CA, SEC31A, SLC25A12, SLC25A13, THBS1, TNNT2, TRPC1, TRPC3, TRPV6, TTN, VPS54

Further genes annotated to more specific terms (54):
ACER1 ADD1 ADGRV1 AKR1C1 ALOX15 ALOX5AP BRAF CALM1 CALM2 CALML3 CAPN3 CARF CASR CHP2 CLIC4 CPNE2 CPNE3 CPNE6 CPNE7 CPNE8 CPNE9 CRHBP ECT2 GUCA1C HPCA
IQGAP1 ITPKB ITPKC KCNH1 KCNMB1 KCNMB2 KCNMB3 KCNMB4 LGMN LOC711440 MCOLN1 MEF2A MICU1 MICU2 MICU3 NEUROD2 PLCG2 PRKAA1 PRKAA2 RASA4B RASAL1 RASGRP2 RYR2 SCN5A SLC25A24
SMPD1 TRPM2 TUBA4A WNT5A

GO term: response to calcium ion
Any process that results in a change in state or activity of a cell or an organism (in terms of movement, secretion, enzyme production, gene expression, etc.) as a result of a calcium ion stimulus.
Identifier: GO:0051592
Synonyms: response to Ca2+ ion
Parent terms: is a response to metal ion
Child terms with annotated genes: detection of calcium ion (10); cellular response to calcium ion (46)
